Organism: Homo sapiens
Source: Harmonizome dataset HuBMAP ASCT+B Annotations
Set type: cell type
Association: gene-cell type associations from curated genetic association studies
Measurement: association by various assays and literature curation

Genes (8):
AGR2, CDH1, ELF3, EPCAM, FXYD3, MUC5B, SPDEF, TSPAN1

Set: Trachea_CT1_mucus secreting cell of trachea gland
Link: http://purl.obolibrary.org/obo/CL_4033020
